Gene list: Juvenile Myoclonic Epilepsy
Species: Homo sapiens
Database: Harmonizome dataset DisGeNET Gene-Disease Associations
Description: A adolescence-adult electroclinical syndrome that is characterized by brief, involuntary twitching of a muscle or a group of muscles (myoclonus) early in the morning with onset between 12 and 18 years. (Human Disease Ontology, DOID_4890)
Link: https://www.disgenet.org/browser/0/1/0/C0270853
Set type: disease
Association: gene-disease associations curated from genetic association studies
Measurement: genetic association by data aggregation from genome-wide association and other genetic association studies

Genes (71):
- ABCB1 (ATP binding cassette subfamily B member 1)
- ABCG2 (ATP binding cassette subfamily G member 2 (JR blood group))
- ALDH5A1 (aldehyde dehydrogenase 5 family member A1)
- ATN1 (atrophin 1)
- BCL9 (BCL9 transcription coactivator)
- BRD2 (bromodomain containing 2)
- CACNB4 (calcium voltage-gated channel auxiliary subunit beta 4)
- CASR (calcium sensing receptor)
- CFP (complement factor properdin)
- CHRFAM7A (CHRNA7 (exons 5-10) and FAM7A (exons A-E) fusion)
- CHRNA4 (cholinergic receptor nicotinic alpha 4 subunit)
- CHRNA7 (cholinergic receptor nicotinic alpha 7 subunit)
- CILK1 (ciliogenesis associated kinase 1)
- CLCN2 (chloride voltage-gated channel 2)
- CLOCK (clock circadian regulator)
- CPA6 (carboxypeptidase A6)
- CSTB (cystatin B)
- CTF1 (cardiotrophin 1)
- DHX40 (DEAH-box helicase 40)
- DNMT1 (DNA methyltransferase 1)
- EFHC1 (EF-hand domain containing 1)
- EFHC2 (EF-hand domain containing 2)
- EXT1 (exostosin glycosyltransferase 1)
- F2 (coagulation factor II, thrombin)
- GABBR1 (gamma-aminobutyric acid type B receptor subunit 1)
- GABRA1 (gamma-aminobutyric acid type A receptor subunit alpha1)
- GABRA5 (gamma-aminobutyric acid type A receptor subunit alpha5)
- GABRB3 (gamma-aminobutyric acid type A receptor subunit beta3)
- GABRD (gamma-aminobutyric acid type A receptor subunit delta)
- GABRG2 (gamma-aminobutyric acid type A receptor subunit gamma2)
- GJA8 (gap junction protein alpha 8)
- GJD2 (gap junction protein delta 2)
- GRM4 (glutamate metabotropic receptor 4)
- HCN2 (hyperpolarization activated cyclic nucleotide gated potassium and sodium channel 2)
- HLA-DPB1 (major histocompatibility complex, class II, DP beta 1)
- HLA-DQA1 (major histocompatibility complex, class II, DQ alpha 1)
- HLA-DRB1 (major histocompatibility complex, class II, DR beta 1)
- HLA-F (major histocompatibility complex, class I, F)
- JRK (Jrk helix-turn-helix protein)
- KCND3 (potassium voltage-gated channel subfamily D member 3)
- KCNJ3 (potassium inwardly rectifying channel subfamily J member 3)
- KCNJ6 (potassium inwardly rectifying channel subfamily J member 6)
- KCNQ2 (potassium voltage-gated channel subfamily Q member 2)
- KCNQ3 (potassium voltage-gated channel subfamily Q member 3)
- LGSN (lengsin, lens protein with glutamine synthetase domain)
- LRRC1 (leucine rich repeat containing 1)
- ME2 (malic enzyme 2)
- MED19 (mediator complex subunit 19)
- MMEL1 (membrane metalloendopeptidase like 1)
- NPL (N-acetylneuraminate pyruvate lyase)
- PADI4 (peptidyl arginine deiminase 4)
- PER2 (period circadian regulator 2)
- PER3 (period circadian regulator 3)
- PLXNB1 (plexin B1)
- RBM45 (RNA binding motif protein 45)
- REM1 (RRAD and GEM like GTPase 1)
- RMDN1 (regulator of microtubule dynamics 1)
- RMDN2 (regulator of microtubule dynamics 2)
- RMDN3 (regulator of microtubule dynamics 3)
- SCN1A (sodium voltage-gated channel alpha subunit 1)
- SEC14L2 (SEC14 like lipid binding 2)
- SELENOP (selenoprotein P)
- SLC12A2 (solute carrier family 12 member 2)
- SLC12A5 (solute carrier family 12 member 5)
- SLC12A6 (solute carrier family 12 member 6)
- SLC6A4 (solute carrier family 6 member 4)
- SYBU (syntabulin)
- TAP1 (transporter 1, ATP binding cassette subfamily B member)
- TFAP2B (transcription factor AP-2 beta)
- TOP3B (DNA topoisomerase III beta)
- TRPM2 (transient receptor potential cation channel subfamily M member 2)
